NACC2 (NACC family member 2)
Homo sapiens, ChEA3 tissue library, endocrine glands

Content: genes co-expressed with the factor in samples of this tissue

Co-expressed genes (300):
LLGL1, TCAF1P1, TLN1, NDST1, NIBAN2, PLCB3, NEURL1B, DAG1, PCDHGA12, CDC42BPB, RXRA, TRIM35, HS6ST1, ENOX2, VEPH1, ANKS1A, AVPR1A, CAMSAP1, PIK3R2, PDXK, FKBP9, SH3RF3, CHST3, TBC1D16, TGFBR2,
MAPKAP1, CDC42BPA, BMPR2, SREBF1, NXPH1, TLR4, IL1R1, MOXD1, AOX1, POLG, KANK2, COQ8A, LRP1, TMEM250, CRTAP, ANXA6, MAP3K5, SSTR5, ZNF792, CLUH, HTR2B, INTS1, AC090094.1, C3, SH3D19,
DPYSL2, IL17RA, HGF, PIP5K1C, GNA12, HGH1, ATP10A, C7, ADAMTSL1, TMEM121, SYDE1, STAT5A, SPTBN2, PHACTR2, H6PD, GAS2L1, PSMD5, JADE2, MINAR1, EMILIN1, SNPH, LAMB2, POLR1A, TOR4A, PEAR1,
DDR2, CSNK1G2, CYFIP1, CUEDC1, PDGFD, SCARF2, PTPRS, AP5B1, COBLL1, PHC2, SLC35F5, PRPS2, KLHL29, ACO1, ADD1, PKD2, ABR, TNFRSF1A, FAM43B, PLEC, AGAP1, EPHX1, MPZL1, TBC1D2B, TBC1D9B,
CHST7, SEMA4B, USP22, AP2A2, PLXNA1, FLII, AP2A1, SIRPA, HSPG2, TMEM200C, NF2, ADCY3, FHL5, CALB2, ZBTB44, RBM15B, CYB561A3, PDZRN3, PAQR5, TTC7A, BPNT2, LRP5, PDGFRA, TRPV4, FBXW5,
USP35, PKN1, ALKBH5, NEK7, FERMT1, MVP, PRSS36, MAF1, ZHX3, VWA8, CIC, FAM120A, STEAP4, TIMP4, VARS1, C1RL, RIN3, ZNF142, KCTD3, FOSL2, IQSEC1, ALAD, SPON1, RNF216, EPDR1,
KCNK2, TLNRD1, TTYH3, TMEM245, AP1B1, GEMIN4, RAD21, B4GALT6, CBLN4, THEM6, FASN, TGFBRAP1, ADAMTSL2, PI4KA, LAMC3, SLC6A6, CD14, SH3PXD2A, LRRC8C, CDC42EP4, SHISA8, ABCC3, EIF4G2, BLTP2, TEAD2,
ARHGAP21, PRPF8, PYGB, SPTBN1, VANGL1, GASK1B, SNAP47, ADRA1B, MYO7A, MARVELD1, CLOCK, MRC1, SAP30L, TPD52L1, CARD10, ARHGEF40, POGK, DNAI3, IRAK1, PLAA, STAT3, SLC40A1, CEMIP2, ZDHHC7, PXDN,
TMEM87B, SCD5, MAN2B1, PLD2, STAB1, C1orf21, ARHGEF11, WNK3, FBXL14, NOTCH1, PRRC2A, BCAR1, FBXW2, ATP2B4, HSPA8P14, ECPAS, ZC3H7B, ZCCHC24, LZTS1, ZBED4, MAP4, KCNQ1, SHC1, ASPH, ZNF516,
C4B, TTLL12, DDX54, ZC3H4, SEPTIN9, PREX1, BABAM2, C14orf132, ATP2B3, TRNP1, VEGFD, GOLM1, CHPF2, CKAP4, MFSD6, AGPS, EDNRB, GPC1, SLAIN1, SETD7, SLC25A24, CERK, TBC1D5, AC127070.1, TNS3,
ZNF696, NRG2, C2CD2, MYLK, AKT1, RP11-47G11.2, ABL1, WNT5B, NAGA, DDI1, MGAT4B, RAPGEF4, TMEM248, MERTK, FBLN5, LEMD2, TNRC18, APPL1, EFR3A, SMARCD2, SLC66A1LP, LDAF1, KIF26A, AC019097.7, APOE,
TCHH, RAB11FIP3, SPATA12, BCL9L, BOK, MTDH, TAOK2, RIPOR1, TMEM165, CIZ1, CRISPLD2, MAMDC2, DDB1, ZNF598, KLF11, UCK2, ABLIM1, AC005943.2, PLXNB3, UNC93B1, CAMK1, ABCA8, GLCE, EGLN1, RHBDL3
